Organism: Homo sapiens
Source: Rat Genome Database disease ontology annotations
Evidence codes: IAGP association of genotype and phenotype; ISS sequence or structural similarity

Genes annotated directly (1):
- MAP1B (microtubule associated protein 1B): IAGP from OMIM; IAGP from ClinVar PMID:25741868; ISS from MouseDO

Disease: autosomal dominant nonsyndromic deafness 83
An autosomal dominant nonsyndromic deafness that has material basis in heterozygous mutation in the MAP1B gene on chromosome 5q13.
Identifier: DOID:0070609
Synonyms: DEAFNESS, AUTOSOMAL DOMINANT 83; DFNA83; HEARING LOSS, AUTOSOMAL DOMINANT 83
Parent terms: is a autosomal dominant nonsyndromic deafness
